Organism: Saccharomyces cerevisiae S288C
Source: Gene Ontology annotations
Aspect: molecular function
Evidence codes: IEA electronic annotation

Genes annotated directly (1):
- GPH1: enables, IEA

GO term: 1,4-alpha-oligoglucan phosphorylase activity
Catalysis of the reaction: 1,4-alpha-D-glucosyl(n) + phosphate = 1,4-alpha-D-glucosyl(n-1) + alpha-D-glucose 1-phosphate.
Identifier: GO:0004645
Parent terms: is a hexosyltransferase activity
Child terms with annotated genes: glycogen phosphorylase activity (1)
